cardiac cell fate specification (GO:0060912)
Danio rerio, FishEnrichr library GO Biological Process GeneRIF Predicted zscore

Set type: genes predicted for the term from their co-expression with genes already linked to it

Genes (112):
- notch1b (notch receptor 1b)
- ror2 (receptor tyrosine kinase-like orphan receptor 2)
- selenon (selenoprotein N)
- igf2bp1 (insulin like growth factor 2 mRNA binding protein 1)
- her1 (hairy-related 1)
- cers2b (ceramide synthase 2b)
- kdr (kinase insert domain receptor (a type III receptor tyrosine kinase))
- foxa3 (forkhead box A3)
- aplnra (apelin receptor a)
- cyp2aa9 (cytochrome P450, family 2, subfamily AA, polypeptide 9)
- efnb2b (ephrin B2b)
- frem1b (Fras1 related extracellular matrix 1b)
- egfl7 (EGF like domain multiple 7)
- nolc1 (nucleolar and coiled-body phosphoprotein 1)
- nkx2-5 (NK2 homeobox 5)
- cemip2 (cell migration inducing hyaluronidase 2)
- akap12b (A-kinase anchoring protein 12b)
- stab2 (stabilin 2)
- ephb4a (eph receptor B4a)
- lft1 (lefty1)
- kdrl (kinase insert domain receptor like)
- slc16a1b (solute carrier family 16 member 1b)
- foxc1b (forkhead box C1b)
- plod1a (procollagen-lysine, 2-oxoglutarate 5-dioxygenase 1a)
- greb1 (growth regulating estrogen receptor binding 1)
- p4ha2 (procollagen-proline, 2-oxoglutarate 4-dioxygenase (proline 4-hydroxylase), alpha polypeptide 2)
- nkx2.7 (NK2 transcription factor related 7)
- meox1 (mesenchyme homeobox 1)
- yap1 (Yes1 associated transcriptional regulator)
- osr1 (odd-skipped related transcription factor 1)
- pard6gb (par-6 family cell polarity regulator gamma b)
- bmp10 (bone morphogenetic protein 10)
- trpv4 (transient receptor potential cation channel, subfamily V, member 4)
- gata4 (GATA binding protein 4)
- hmcn2 (hemicentin 2)
- sox18 (SRY-box transcription factor 18)
- eng (endoglin)
- cdx1a (caudal type homeobox 1a)
- flt1 (fms related receptor tyrosine kinase 1)
- gata6 (GATA binding protein 6)
- foxi1 (forkhead box i1)
- ednraa (endothelin receptor type Aa)
- foxa2 (forkhead box A2)
- sec31a (SEC31 homolog A, COPII coat complex component)
- smo (smoothened, frizzled class receptor)
- kank3 (KN motif and ankyrin repeat domains 3)
- hey2 (hes related family bHLH transcription factor with YRPW motif 2)
- jam3b (junctional adhesion molecule 3b)
- nog1 (noggin 1)
- krt8 (keratin 8)
- prpf8 (pre-mRNA processing factor 8)
- hes1 (hes family bHLH transcription factor 1)
- wnt5b (wingless-type MMTV integration site family, member 5b)
- hoxb1a (homeobox B1a)
- snai1b (snail family zinc finger 1b)
- alcamb (activated leukocyte cell adhesion molecule b)
- tie1 (tyrosine kinase with immunoglobulin-like and EGF-like domains 1)
- dusp6 (dual specificity phosphatase 6)
- pes1 (pescadillo ribosomal biogenesis factor 1)
- mttp (microsomal triglyceride transfer protein)
- msna (moesin a)
- zbtb16a (zinc finger and BTB domain containing 16a)
- fermt2 (FERM domain containing kindlin 2)
- arf1 (ARF GTPase 1)
- fzd7a (frizzled class receptor 7a)
- inppl1a (inositol polyphosphate phosphatase like 1a)
- fbn3 (fibrillin 3)
- her8a (hairy-related 8a)
- smarca4a (SWI/SNF related BAF chromatin remodeling complex subunit ATPase 4a)
- hes3 (hes family bHLH transcription factor 3)
- tbx20 (T-box transcription factor 20)
- cdh2 (cadherin 2, type 1, N-cadherin (neuronal))
- tbx16l (T-box transcription factor 16, like)
- zeb1b (zinc finger E-box binding homeobox 1b)
- nppa (natriuretic peptide A)
- amotl2a (angiomotin like 2a)
- cdh5 (cadherin 5)
- ephb4b (eph receptor B4b)
- wls (Wnt ligand secretion mediator)
- tpm4a (tropomyosin 4a)
- myf5 (myogenic factor 5)
- dld (deltaD)
- mmp15b (matrix metallopeptidase 15b)
- lamb1a (laminin subunit beta 1a)
- aqp8a.1 (aquaporin 8a, tandem duplicate 1)
- lama1 (laminin subunit alpha 1)
- vclb (vinculin b)
- qkia (QKI, KH domain containing, RNA binding a)
- rock2a (rho-associated, coiled-coil containing protein kinase 2a)
- mcamb (melanoma cell adhesion molecule b)
- cad (carbamoyl-phosphate synthetase 2, aspartate transcarbamylase, and dihydroorotase)
- tmem88a (transmembrane protein 88 a)
- fgf8a (fibroblast growth factor 8a)
- spry4 (sprouty homolog 4 (Drosophila))
- gata5 (GATA binding protein 5)
- gpc4 (glypican 4)
- gar1 (GAR1 ribonucleoprotein)
- vangl2 (VANGL planar cell polarity protein 2)
- nucleolin (nucleolin multifunctional protein)
- heg1 (heart development protein with EGF like domains 1)
- fgf3 (fibroblast growth factor 3)
- utp25 (UTP25 small subunit processor component)
- sox7 (SRY-box transcription factor 7)
- foxc1a (forkhead box C1a)
- crip2 (cysteine rich protein 2)
- flt4 (fms related receptor tyrosine kinase 4)
- msgn1 (mesogenin 1)
- crabp2b (cellular retinoic acid binding protein 2, b)
- itga5 (integrin subunit alpha 5)
- hspb1 (heat shock protein family B (small) member 1)
- ybx1 (Y box binding protein 1)
- kdm6ba (lysine demethylase 6Ba)
